Disease: Radioulnar Synostosis with Amegakaryocytic Thrombocytopenia 1
Species: Homo sapiens
Database: Rat Genome Database disease ontology annotations
Description: Thrombocytopenia that progresses to pancytopenia, in association with congenital proximal fusion of the radius and ulna that results in extremely limited pronation and supination of the forearm. (OMIM)
Identifier: DOID:9006251
Synonyms: HOXA11-RELATED CONDITION; RUSAT1
Parent terms: is a Radioulnar Synostosis with Amegakaryocytic Thrombocytopenia
Evidence codes: IAGP association of genotype and phenotype

Genes annotated directly (2):
- HOXA11 (homeobox A11): IAGP from ClinVar; IAGP from OMIM; IAGP from ClinVar PMID:25741868
- MECOM (MDS1 and EVI1 complex locus): IAGP from ClinVar PMID:25741868
